TAS2R3 IDG GPCR ARCHS4 coexpression
Homo sapiens, Enrichr library ARCHS4 IDG Coexp

Set type: genes whose expression correlates most with the named gene across public RNA-seq samples
Resource: http://amp.pharm.mssm.edu/archs4

Genes (299):
WASHC4 PRKDC MUSK DNHD1 RBKS IRF2 GTF2H3 SIPA1L3 ZNF202 TLR5 PRKCH ENO1P1 DTNB RPS10P18 TMEM87A CRTAM TESK2 ECSIT AC055733.1 LA16C-306E5.1 CHMP6 SPON2 RP11-299H22.3 RP11-193E15.4 LIMD1
AL008723.1 MYLK4 CEP78 YY1AP1 GUF1 C8orf44 SNAP47 BCL2 RP11-383G6.4 NOP2 DDX12P CRYZL1 PRORY RBAK-RBAKDN CHIA PTER AL356289.1 DGKA THOC5 SETD2 RPS26P15 IKZF5 TAPBPL PLA2G4C RP11-289K10.1
TRBC1 P2RY10 TRBJ1-1 KLRK1 NAA11 BIRC6 ANAPC1 BTAF1 USP29 AC005086.3 SMG1P3 RP4-800G7.1 CLEC2D RP11-360O19.5 AMZ2 RPS26P28 XYLT1 LNPEP TMEM218 VPS13C SETD5 EDEM2 TIGD1 ZNF831 PRORSD1P
UMPS PASK FAM86B3P CLEC16A BLTP1 RFPL1 PPIAP30 DGCR8 ABCG1 AP000769.1 NAA80 AL138479.3 RP11-175P19.2 PRUNE2 CDS2 GPATCH2L CFLAR AC006449.1 SPECC1L-ADORA2A DASS-23B5.1 CLEC18A GIMAP4 AC010733.5 CCR9 TIFA
ZNF668 RP11-22B23.1 CENPUP2 AR AFF1 RP11-307L3.2 TRBJ2-2P MAPRE2 LDHAP5 AC007163.1 ZNF800 TTC21B RP11-729L2.2 STIM1 RNF123 ATRIP HERC1 RP11-29O13.1 XPC BLM ACACA INPP5E AC012066.1 CHD2 HAPLN3
DDHD1 TRBV6-5 IKZF2 FAM163A PTGER2 AC090154.1 ANAPC7 EEF1DP1 SHCBP1L CYLD NOSIP DYRK2 LRBA RNF169 HNRNPKP1 ZSCAN25 FAM50B SAP18P2 CTSF HNRNPA1P12 SMIM30 LY6G6E C10orf143 RMDN3 ACTG1P24
YTHDC2 TXK RP11-360D2.2 NUP54 CD28 EEF1GP8 TRIO RP11-124L9.1 ZNF614 DOP1B OR2A20P CD27 CTD-2651B20.4 CACNA1B RBMXP2 BTF3P10 TENT2 UBR4 MACF1 RPL27AP5 TBC1D2 ZNF687 IGSF8 GZMK SLC43A1
SLC7A6 SYTL2 TRRAP RP11-290L1.4 ATM SNX1 AIMP1 ZBED6 AC006449.2 INTS11 AC010970.2 DUXAP7 MFN1 ANKRD30BL C8orf44-SGK3 RP13-444K19.1 SLC38A1 ARSF SEPTIN7P7 TRBV6-6 WDR20 VPS13B GFM1 ERCC6L2 RPL7AP26
TYRO3P ATG9B FBXO34 NUP42 RPS26P47 KMT2C TRIM69 AC241377.1 DGCR6L SLC4A9 NEU3 GPR65 KMT2D ATP8A1 RP11-586E1.1 URB1 MYCBP2 RP11-310N16.1 PIEZO2 HECTD1 RIPK1 VPS13D NUMA1 EDARADD HUWE1
NR2C2 RP11-336N8.3 UBR5 WASH5P RP11-288G3.3 OGT CUL2 MUTYH GRWD1 ZCCHC14 ARGFXP2 FAM219B UTRN ZNF343 VPS13A PHACTR2P1 SPG11 AL355480.3 RRN3P1 PRR5-ARHGAP8 BARX2 TRADD USP34 OR10V3P HELZ
BORCS5 LSM12P1 TRAV41 SGSM3 ZNF385B MYO1G ATP10A LYRM7 USP9YP3 ABC7-42391500H16.4 WNT9B RASA3 RP11-212P7.1 AOPEP AC017081.1 RP11-335G20.7 PIK3IP1 HECTD4 SMG1 MAML2 ZBTB2 CRLF3 DMXL1 CEBPZ LYAR
AL078584.1 PATE2 IL10RA USH2A TPM4P1 SMG1P1 AC017081.3 IPCEF1 AC002075.4 RDH8 DNAJB14 CD3E CTC-550B14.1 HTT RRP1 FCMR RP11-244H3.4 HNRNPA1P64 PEDS1-UBE2V1 TDRD1 ATE1 ZNF347 PGPEP1L OR11A1
